Regulator: HOXA10 (homeobox A10)
Organism: Homo sapiens
Source: RegNetwork

Targets (25):
HOXA10 EP300 MYCN SIRT2 ITGB3 FOXO1 GMNN PTPN6 IL15 PHGDH CDKN1C BHLHE22 WT1 SNAI1 IL11 IGFBP1 EMX2 CREBBP KLF9 MEIS1 SPI1 LYL1 ID2 TP53 PBX1
